Organism: Homo sapiens
Source: DIANA-TarBase v9

Targets supported by HITS-CLIP (8):
- SLC4A4 (solute carrier family 4 member 4)
- ALPK3 (alpha kinase 3)
- ACTR3 (actin related protein 3)
- USO1 (USO1 vesicle transport factor)
- MEIS1 (Meis homeobox 1)
- RPF1 (ribosome production factor 1 homolog)
- NAV1 (neuron navigator 1)
- MLXIPL (MLX interacting protein like)

microRNA: hsa-miR-6744-5p
